Organism: Mus musculus
Source: miEAA, miRPathDB GO Biological process mature

microRNAs (2):
- mmu-miR-186-5p
- mmu-miR-142a-5p

microRNA set: negative regulation of peptidyl-threonine phosphorylation
